Organism: Homo sapiens
Source: DisGeNET, all sources
Class: Neoplastic Process

Score below 0.1, mostly text-mined (12):
- BCL2 (BCL2 apoptosis regulator)
- MYC (MYC proto-oncogene, bHLH transcription factor)
- MS4A1 (membrane spanning 4-domains A1)
- CDKN2A (cyclin dependent kinase inhibitor 2A)
- IGH (immunoglobulin heavy locus)
- IL3 (interleukin 3)
- CD99 (CD99 molecule (Xg blood group))
- PAX5 (paired box 5)
- PTPRC (protein tyrosine phosphatase receptor type C)
- RANGAP1 (Ran GTPase activating protein 1)
- IKZF1 (IKAROS family zinc finger 1)
- KRT20 (keratin 20)

Disease: Adult B Lymphoblastic Lymphoma
UMLS: C1332212
